GO term: peroxisome
Species: Schizosaccharomyces pombe
Database: Gene Ontology annotations
Description: A small organelle enclosed by a single membrane, and found in most eukaryotic cells. Contains peroxidases and other enzymes involved in a variety of metabolic processes including free radical detoxification, lipid catabolism and biosynthesis, and hydrogen peroxide metabolism.
Identifier: GO:0005777
Parent terms: is a microbody
Child terms with annotated genes: peroxisomal membrane (21); peroxisomal matrix (7)
Aspect: cellular component
Evidence codes: IBA biological aspect of ancestor; IDA direct assay; IEA electronic annotation; ISS sequence or structural similarity

Genes annotated directly (6):
- cbl1 (cystathionine beta-lyase): is active in, ISS
- dao1 (D-amino acid oxidase): located in, ISS; IEA
- pex14 (protein Pex14): is active in, IDA PMID:18088324 | located in, IEA
- pex5 (peroxisomal targeting signal receptor Pex5): is active in, IDA PMID:18088324
- pnc1 (nicotinamidase Pnc1): located in, ISS; IEA
- uro1 (uricase): is active in, IBA | located in, IEA

Genes annotated directly: located in, IEA (4):
- pex1 (AAA family ATPase Pex1)
- pex13 (peroxin 13)
- pex19 (protein Pex19)
- pex3 (peroxin-3 peroxisome import protein)

Genes annotated directly: is active in, IBA (12):
- SPOM_SPBC1778.03C (NADH pyrophosphatase)
- vps1 (dynamin family protein Vps1)
- ctt1 (catalase A)
- hac1 (2-hydroxyacyl-CoA lyase Hac1)
- dnm1 (dynamin-related GTPase Dnm1)
- pmp20 (thioredoxin-related chaperone Pmp20)
- ubc16 (ubiquitin conjugating enzyme Ubc16)
- pcd1 (coenzyme A diphosphatase)
- icl1 (isocitrate lyase)
- idp1 (isocitrate dehydrogenase Idp1)
- erg8 (phosphomevalonate kinase)
- pik3 (phosphatidylinositol 3-kinase Pik3)

Further genes annotated to more specific terms (16):
fis1, hmg1, inp2, mug65, pas4, pcs60, pex11, pex12, pex16, pex32, pex6, pex7, pxp2, SPOM_SPAC57A7.15C, SPOM_SPCC16C4.04, SPOM_SPCC737.05
